NONHSAG003196
Homo sapiens, miEAA, NPInter mature

microRNAs (12):
hsa-miR-532-3p, hsa-miR-145-3p, hsa-miR-3118, hsa-miR-613, hsa-miR-133b, hsa-miR-134-5p, hsa-miR-1197, hsa-miR-103a-2-5p, hsa-miR-338-3p, hsa-miR-5195-3p, hsa-miR-223-3p, hsa-miR-135b-5p
